PMC8136681-pone.0241454.s005.docx-0-IGF1R IGF1R
Homo sapiens, Enrichr library Rummagene kinases

Study: PMC8136681
Set type: gene sets mined from supplementary tables of open-access papers
Resource: https://rummagene.com/

Genes (16):
IGF2, JAK2, JAK3, KEAP1, KIT, KRAS, MAP2K1, MAP2K4, MAP3K1, MAP3K4, MDM2, MET, MTOR, MYCN, NF1, NFE2L2
